carcinoma, non-small-cell lung; lung neoplasms; neoplasm of lung
Homo sapiens, Harmonizome dataset GAD Gene-Disease Associations

disease cluster belonging to disease group cancer (Genetic Association Database)

Set type: disease
Association: gene-disease associations curated from genetic association studies
Measurement: genetic association by data aggregation from genome-wide association and other genetic association studies

Genes (16):
- XRCC3 (X-ray repair cross complementing 3)
- MTRR (5-methyltetrahydrofolate-homocysteine methyltransferase reductase)
- CBS (cystathionine beta-synthase)
- EGFR (epidermal growth factor receptor)
- SLC19A1 (solute carrier family 19 member 1)
- ALDH1L1 (aldehyde dehydrogenase 1 family member L1)
- TYMS (thymidylate synthetase)
- MTHFR (methylenetetrahydrofolate reductase)
- MTHFD1 (methylenetetrahydrofolate dehydrogenase, cyclohydrolase and formyltetrahydrofolate synthetase 1)
- SHMT1 (serine hydroxymethyltransferase 1)
- DHFR (dihydrofolate reductase)
- GSTP1 (glutathione S-transferase pi 1)
- TP53 (tumor protein p53)
- MTR (5-methyltetrahydrofolate-homocysteine methyltransferase)
- BHMT (betaine--homocysteine S-methyltransferase)
- ERCC1 (ERCC excision repair 1, endonuclease non-catalytic subunit)
